# PMC10502204__F2

Organism: Homo sapiens
Source: Harmonizome dataset PFOCR Pathway Figure Associations 2024
Set type: pathway
Association: protein-pathway associations extracted from figures in published literature
Measurement: association by literature curation

ctDNA as a novel and promising approach for cancer diagnosis: a focus on hepatocellular carcinoma (Pathway Figure Optical Character Recognition, )

Genes (12):
TERT, APC, LRP6, LRP5, ATR, MDM2, RPL5, CTNNB1, RPL11, ATM, RPS7, RPL13

Study: PMC10502204
Link: https://pfocr.wikipathways.org/figures/PMC10502204__F2.html
